Organism: Mus musculus
Source: MSigDB 2026.2.Mm, GO biological process

Members (6):
- Atp6ap2 (ATPase, H+ transporting, lysosomal accessory protein 2)
- Lrrc32 (leucine rich repeat containing 32)
- Foxp3 (forkhead box P3)
- Cx3cl1 (C-X3-C motif chemokine ligand 1)
- Serpinb7 (serine (or cysteine) peptidase inhibitor, clade B, member 7)
- Lum (lumican)

Gene set: GOBP_POSITIVE_REGULATION_OF_TRANSFORMING_GROWTH_FACTOR_BETA1_PRODUCTION
positive regulation of transforming growth factor beta1 production
Exact source: GO:0032914
